GO term: cytochrome c biosynthetic process
Species: Schizosaccharomyces pombe
Database: Gene Ontology annotations
Description: The chemical reactions and pathways resulting in the formation of cytochrome c.
Identifier: GO:1903607
Synonyms: cytochrome c anabolism; cytochrome c biosynthesis; cytochrome c formation; cytochrome c synthesis
Parent terms: is a cytochrome biosynthetic process; is a cytochrome c metabolic process
Aspect: biological process
Evidence codes: IC inferred by curator

Genes annotated directly (3):
- cyc2 (cytochrome c-heme-linkage protein Cyc2): involved in, IC
- cyc3 (cytochrome c heme lyase): involved in, IC
- cyt2 (cytochrome c1 heme lyase): involved in, IC
